Organism: Homo sapiens
Source: ChEA3 tissue library, breast
Content: genes co-expressed with the factor in samples of this tissue

Co-expressed genes (300):
COX6B1P5, CCDC136, RP11-324J13.3, TRIM51G, GTF2F2P2, FNDC8, RP11-474L11.5, AC003045.1, TRIM51DP, RP11-149F8.3, RPS26P34, FAR2P3, HMGB1P25, MRPL53P1, RPS15AP32, KIAA0513, ZNF92P2, NDUFB4P2, RP11-119H12.3, RP11-403N16.5, ATP7A, IL21R, TMBIM7P, RP11-296P7.4, HLA-DRB7,
BCRP7, ATP5MGP2, HNRNPCL1, RPS10P20, BCL2, AC007279.2, RP11-296E7.1, RP11-288G3.3, ADH7, RPS24P6, BRAF, SERPINI2, ELL, TRGC2, CTD-2501B8.1, IGLVVI-22-1, MRPL27, RP3-417G15.1, WASHC2EP, RPS26P47, PAF1, RP1-59B16.1, RPS4XP9, YBX1P3, RPL23AP35,
AGGF1P3, TTLL13, ARHGAP10, RAMACL, AC009065.1, AC009362.2, MYL12AP1, LGALS9DP, CTD-3233P19.8, NMRK1, RNF10, YBX1P6, UBE2V1P1, GRAMD4P7, CTD-2561J22.2, HNRNPCP8, BRAFP1, IFT56, RP11-25H11.1, IGHV1OR15-3, CTC-340A15.1, NLRP11, GAPDHP39, NXNL2, HLA-DPB2,
RP11-849F2.10, CTD-2313J17.3, PPP4R3B, SMIM11B, FAM197Y9, RP11-65N13.6, RP11-168J18.6, RP11-10F11.2, OR6K1P, TRGV5, YBX1P10, CHRNG, HLA-DPB1, KLF2P4, MYL12BP3, RAX2, RP11-264F23.1, RP11-307L3.2, GAPDHP20, RP3-393P12.1, RP11-271C24.3, FTLP2, LA16C-431H6.6, ESS2, RP11-52B19.10,
RP11-330L19.1, RP11-561N12.2, NOTCH2P1, SRP54-AS1, RBMXP4, YBX1P1, TRAV6, ST6GAL2, RP11-409K15.1, NLE1, CEMIP2, SPMAP2L, MTCO1P28, PPEF1, MKRN3, ELP4, DAOA, ISG20L2, EPHA8, SSX13P, RSL24D1P1, RPS10P5, AUH, NSL1, AC007969.5,
SLC6A16, HNRNPA3P2, CTD-2285G11.1, RPS15P5, ZNF746, SAMD3, RP3-375P9.2, SIGLEC10, FASLG, KBTBD2, RP11-548H18.2, RP3-509L4.3, RPS4XP7, C10orf143, LGI1, ZNF728, EML5, RAMAC, ZNF519P3, NAA30, GS1-124K5.10, RPS26P4, RPS10P3, SPATA6, GABRA4,
RP11-262D11.2, DNAJC5B, CXorf38, DUTP6, POU4F2, TMEM178B, RPL31P52, SGSM1, HOATZ, HNRNPA1L2, SF3A3P1, NPIPB8, AC060834.2, AC010886.2, RP5-1041C10.3, ZNF442, MYL12BP1, GOLGA2P11, AC010733.5, YBX1P5, PUS1, ZNF101P2, SRSF3, NUTM2G, MYL12BP2,
CRLS1, RP6-159A1.2, ZNF107, PRDM5, RGPD3, PARP16, YBX1P2, EIF3EP2, CRAMP1, PSMD4P1, SERINC4, GGA3, ODAD4, PPP1R1C, DENND2D, ZNF394, TRIM51, PTMAP8, RP11-760D2.13, FKBP4P6, DADB-127H9.10, FKBP6, MYL12B, NLK, BTLA,
RP5-827C21.1, ACTBP9, WBP2NL, RP11-401E5.2, ZNF670, RPS26P6, PLEKHG7, ZNF849P, TIAM2, RP11-389O22.5, CTD-2643K12.1, SSX2B, ZNF821, DCAKD, RPS10P14, RP11-718B12.1, ZNF492, HNRNPA1P6, TNPO3, SEC23IP, RP11-401N16.2, LPCAT4, HLA-DRB8, NR2E1, PSMD4,
FAR2P2, SMG1P2, ZNF34, INSRR, SMG1P6, BCRP4, NUP62CL, NIPA1, COQ10A, FTLP3, RPL23AP66, ST20, CTB-50L17.2, HNRNPCP1, TATDN3, DAMA-236L13.20, RP11-209M4.1, TIMM29, TNFSF12, THAP12P9, ARHGEF12, AL049794.1, IGHVII-23-1, SSX3, RP11-383G10.3,
UBA5, CYTH2, TNIK, ATG3, SMCO4, RRP12, RP11-212P7.1, ZNF669, NSUN4, DNM1P46, TRGC1, HLA-J, RP11-57C13.5, ZFP82, GTPBP1, POLR2MP1, SLC25A44, CTLA4, RPL29P19, NPIPB9, RAB33B, ZNF727, CLPP, ZNF875, SSX2,
RP11-548K12.2, BRCA1, H2BP6, SFR1, ZNF729, SPATA2P1, TOP3A, ADCY10P1, RBMX, SGCA, SDAD1P1, TOM1, MTND1P8, PLAA, LRRC8B, ILKAP, SLC17A4, GUSBP3, AC010468.1, FAM27E2, ZNF695, RP11-777J24.1, ACYP2, LRRC77P, DGKB

Transcription factor: ZSCAN16 (zinc finger and SCAN domain containing 16)
